# LRP6

Organism: Homo sapiens
Source: miEAA, miRTarBase mature

microRNAs (37):
- hsa-miR-3646
- hsa-miR-8485
- hsa-miR-221-3p
- hsa-miR-1252-3p
- hsa-miR-1277-5p
- hsa-miR-514a-3p
- hsa-miR-183-5p
- hsa-miR-410-3p
- hsa-miR-580-5p
- hsa-miR-126-3p
- hsa-miR-4753-3p
- hsa-miR-7-5p
- hsa-miR-202-3p
- hsa-miR-5688
- hsa-miR-95-5p
- hsa-miR-29b-3p
- hsa-miR-7158-5p
- hsa-miR-6833-3p
- hsa-miR-8064
- hsa-miR-495-3p
- hsa-miR-3124-3p
- hsa-miR-6873-3p
- hsa-miR-5571-5p
- hsa-miR-940
- hsa-miR-190a-3p
- hsa-miR-5092
- hsa-miR-26a-5p
- hsa-miR-21-5p
- hsa-miR-6844
- hsa-miR-29c-3p
- hsa-miR-335-5p
- hsa-miR-628-3p
- hsa-miR-5011-5p
- hsa-miR-4768-5p
- hsa-miR-92a-3p
- hsa-miR-130b-5p
- hsa-miR-514b-3p
